Relations of Homo sapiens TRIM28 in curated interaction databases, through Pathway Commons (part 2 of 2)

TRIM28 interacts with POLR3B (BioGRID) [PMID 29955894]; POLR3F (HPRD) [PMID 12438698]; POLRMT (BioGRID) [PMID 29955894]; POU5F1 (BioGRID) [PMID 20508149]; PPARG (BioGRID) [PMID 30699358]; PPM1G (BioGRID) [PMID 35271311]; PPME1 (BioGRID) [PMID 26499835]; PPP1CA (BioGRID) [PMID 20424263, 35831314]; PPP1CB (BioGRID) [PMID 20424263, 29955894, 35831314]; PPP1CC (BioGRID) [PMID 20424263, 29955894]; PPP1R15A (IntAct) [PMID 29109149]; PPP1R8 (BioGRID) [PMID 29581310, 29955894]; PPP2CA (BioGRID) [PMID 27780869]; PPP2CB (BioGRID) [PMID 29955894]; PPP2R2B (IntAct/BioGRID) [PMID 19156129]; PPP4C (BioGRID) [PMID 22491012, 29955894]; PPP4R3B (BioGRID) [PMID 22491012]; PPP6C (BioGRID) [PMID 27684187]; PPT1 (BioGRID) [PMID 26217791]; PRC1 (BioGRID) [PMID 31586073]; PRIM2 (BioGRID) [PMID 29955894]; PRKAB1 (IntAct) [PMID 17353931]; PRKACB (BioGRID) [PMID 34244791]; PRKCI (BioGRID) [PMID 29955894]; PRKCZ (IntAct/BioGRID) [PMID 31980649].
TRIM28 interacts with PRKD2 (BioGRID) [PMID 29955894]; PRKDC (BioGRID) [PMID 29955894, 35031618]; PRKN (BioGRID) [PMID 32929329, 35256949, 35509820]; PRKRA (BioGRID) [PMID 29955894]; PRMT1 (BioGRID) [PMID 34728620]; PRMT3 (BioGRID) [PMID 29955894, 35831314]; PRPF31 (BioGRID) [PMID 29955894]; PRPF38A (BioGRID) [PMID 29955894]; PRPF39 (BioGRID) [PMID 29955894]; PRPF4 (BioGRID) [PMID 29955894]; PRPF6 (BioGRID) [PMID 29955894]; PRPF8 (BioGRID) [PMID 29955894]; PRPSAP1 (BioGRID) [PMID 29955894]; PRPSAP2 (BioGRID) [PMID 29955894]; PSMB7 (HPRD) [PMID 12438698]; PSMC1 (BioGRID) [PMID 29955894]; PSMC2 (BioGRID) [PMID 29955894]; PSMC3 (BioGRID) [PMID 29955894]; PSMC4 (BioGRID) [PMID 29955894]; PSMC5 (BioGRID) [PMID 29955894]; PSMC6 (BioGRID) [PMID 29955894]; PSMD10 (BioGRID) [PMID 35831314]; PSMD12 (BioGRID) [PMID 29955894]; PSMD14 (BioGRID) [PMID 29955894]; PSMD3 (BioGRID) [PMID 29955894].
TRIM28 interacts with PSMD4 (BioGRID) [PMID 29955894]; PSMD5 (BioGRID) [PMID 29955894]; PSME1 (BioGRID) [PMID 35831314]; PSME3 (BioGRID) [PMID 35271311]; PSME3IP1 (BioGRID) [PMID 35271311]; PSMG1 (BioGRID) [PMID 29955894]; PTCH1 (BioGRID) [PMID 26885983]; PTEN (BioGRID) [PMID 31685992]; PTPN1 (BioGRID) [PMID 29955894, 35831314]; PTPN2 (BioGRID) [PMID 29955894]; PTPN23 (BioGRID) [PMID 29955894]; PUM3 (BioGRID) [PMID 29955894]; PVT1 (BioGRID) [PMID 36348010]; PYCARD (BioGRID) [PMID 34373456]; PYCR2 (BioGRID) [PMID 29955894]; QNG1 (BioGRID) [PMID 29955894]; RAB1A (BioGRID) [PMID 29955894]; RAB1B (BioGRID) [PMID 29955894]; RAB21 (BioGRID) [PMID 29955894]; RAB3GAP1 (BioGRID) [PMID 29955894]; RAB3GAP2 (BioGRID) [PMID 29955894]; RAB7A (BioGRID) [PMID 29955894]; RACK1 (BioGRID) [PMID 29955894, 32068487]; RAD18 (BioGRID) [PMID 27377895, 31076518]; RAD50 (BioGRID) [PMID 29955894, 35831314].
TRIM28 interacts with RAF1 (BioGRID) [PMID 29917268]; RALY (BioGRID) [PMID 29955894]; RANBP2 (BioGRID) [PMID 29955894]; RANGAP1 (BioGRID) [PMID 29955894]; RAP1B (BioGRID) [PMID 29955894]; RARA (BioGRID) [PMID 23402259, 26055329, 32068487]; RB1 (BioGRID) [PMID 36637424]; RBAK (BioGRID) [PMID 33961781, 35271311]; RBBP4 (BioGRID) [PMID 28068325, 32068487]; RBBP5 (BioGRID) [PMID 29955894]; RBBP7 (BioGRID) [PMID 25882849, 32068487]; RBM39 (BioGRID) [PMID 28302793]; RBM45 (IntAct/BioGRID) [PMID 26979993]; RBMX (BioGRID) [PMID 32068487]; RBPJ (BioGRID) [PMID 36129980]; RBX1 (BioGRID) [PMID 30349055]; RC3H1 (BioGRID) [PMID 26170170, 30209976]; RC3H2 (BioGRID) [PMID 30209976]; RCC1 (BioGRID) [PMID 29955894]; RCC2 (BioGRID) [PMID 35831314]; RCL1 (BioGRID) [PMID 32068487]; RCOR1 (BioGRID) [PMID 35831314]; RDH11 (BioGRID) [PMID 29955894]; RECQL (BioGRID) [PMID 29955894]; RECQL4 (BioGRID) [PMID 29229926].
TRIM28 interacts with RECQL5 (BioGRID) [PMID 32900933]; REST (BioGRID) [PMID 27976729]; RFC2 (BioGRID) [PMID 29955894]; RFC3 (BioGRID) [PMID 29955894]; RFC4 (BioGRID) [PMID 29955894]; RFC5 (BioGRID) [PMID 29955894]; RFXANK (IntAct/BioGRID) [PMID 25752541]; RGPD3 (BioGRID) [PMID 29955894]; RHOT1 (BioGRID) [PMID 29955894]; RHOT2 (BioGRID) [PMID 29955894]; RIC8A (BioGRID) [PMID 29955894]; RICTOR (BioGRID) [PMID 35973513]; RIGI (BioGRID) [PMID 32513696]; RIPK1 (BioGRID) [PMID 34419074]; RIPK3 (BioGRID) [PMID 34419074]; RMC1 (IntAct/BioGRID) [PMID 33144569]; RNF113A (BioGRID) [PMID 35819319]; RNF2 (BioGRID) [PMID 24457600]; RNF20 (BioGRID) [PMID 29955894]; RNF31 (BioGRID) [PMID 27545878]; RNF4 (BioGRID) [PMID 21252943, 24907272, 29180619]; RNH1 (BioGRID) [PMID 29955894]; RPA1 (BioGRID) [PMID 24332808, 29955894]; RPA2 (BioGRID) [PMID 24332808]; RPA3 (BioGRID) [PMID 24332808].
TRIM28 interacts with RPAP1 (BioGRID) [PMID 29955894]; RPL10 (BioGRID) [PMID 29955894]; RPL17 (BioGRID) [PMID 29955894]; RPL21 (BioGRID) [PMID 29955894]; RPL23 (BioGRID) [PMID 29955894]; RPL24 (BioGRID) [PMID 29955894]; RPL5 (BioGRID) [PMID 29955894]; RPL9 (BioGRID) [PMID 29955894]; RPL9P7 (BioGRID) [PMID 29955894]; RPL9P8 (BioGRID) [PMID 29955894]; RPN1 (IntAct) [PMID 28877994]; RPP30 (BioGRID) [PMID 29955894]; RPRD1B (IntAct) [PMID 28877994]; RPS10 (BioGRID) [PMID 29955894]; RPS11 (BioGRID) [PMID 29955894]; RPS14 (BioGRID) [PMID 29955894]; RPS15A (BioGRID) [PMID 29955894]; RPS16 (BioGRID) [PMID 29955894]; RPS17 (BioGRID) [PMID 29955894]; RPS18 (BioGRID) [PMID 29955894]; RPS19BP1 (BioGRID) [PMID 29955894]; RPS2 (BioGRID) [PMID 29955894]; RPS20 (BioGRID) [PMID 29955894, 35831314]; RPS23 (BioGRID) [PMID 29955894]; RPS25 (BioGRID) [PMID 29955894].
TRIM28 interacts with RPS26 (BioGRID) [PMID 29955894]; RPS27A (BioGRID) [PMID 29955894, 32068487]; RPS3 (BioGRID) [PMID 29955894]; RPS3A (BioGRID) [PMID 29955894]; RPS4X (BioGRID) [PMID 29955894]; RPS6 (BioGRID) [PMID 32068487]; RPS8 (BioGRID) [PMID 29955894]; RPSA (IntAct/HPRD) [PMID 16212417, 28877994]; RRAS2 (BioGRID) [PMID 29955894]; RRBP1 (IntAct) [PMID 28877994]; RRP1B (IntAct/BioGRID) [PMID 19710015, 20926688, 25092915]; RSF1 (BioGRID) [PMID 32068487]; RSL1D1 (BioGRID) [PMID 32068487]; RSL24D1 (BioGRID) [PMID 29955894]; RSPRY1 (IntAct) [PMID 28877994]; RTCA (BioGRID) [PMID 29955894]; RTCB (BioGRID) [PMID 29955894]; RTF2 (BioGRID) [PMID 29955894]; RUFY1 (BioGRID) [PMID 36282215]; RUVBL1 (BioGRID) [PMID 25882849, 29955894, 32068487]; RUVBL2 (BioGRID) [PMID 17643375, 25882849, 29955894, 32068487, 35831314]; SACM1L (BioGRID) [PMID 29955894]; SAE1 (BioGRID) [PMID 29955894]; SAFB (IntAct/BioGRID) [PMID 28877994, 32068487]; SAMHD1 (BioGRID) [PMID 29955894].
TRIM28 interacts with SAP18 (BioGRID) [PMID 35831314]; SAP30 (BioGRID) [PMID 29955894]; SAP30BP (BioGRID) [PMID 32068487]; SART1 (DIP) [PMID 18235501]; SART3 (BioGRID) [PMID 29955894]; SCFD1 (BioGRID) [PMID 29955894]; SCRIB (BioGRID) [PMID 29955894]; SDC4 (IntAct) [PMID 28877994]; SDF4 (BioGRID) [PMID 29955894]; SDHB (BioGRID) [PMID 29955894]; SEC11A (BioGRID) [PMID 29955894]; SEC13 (IntAct) [PMID 28877994]; SEC22B (BioGRID) [PMID 29955894]; SEC23A (IntAct/HPRD) [PMID 16212417, 28877994]; SEC23B (IntAct/BioGRID) [PMID 28877994, 29955894]; SEC23IP (BioGRID) [PMID 35831314]; SEC24C (IntAct/BioGRID) [PMID 28877994, 29955894]; SEC31A (BioGRID) [PMID 29955894]; SEC61A1 (BioGRID) [PMID 29955894]; SEC61B (HPRD) [PMID 16212417]; SEH1L (IntAct) [PMID 28877994]; SEMA7A (IntAct) [PMID 28877994]; SENP3 (BioGRID) [PMID 26511642]; SENP7 (IntAct/BioGRID) [PMID 24018422, 27705803]; SEPHS1 (IntAct) [PMID 28877994].
TRIM28 interacts with SEPTIN2 (IntAct) [PMID 28877994]; SEPTIN7 (IntAct) [PMID 28877994]; SEPTIN9 (BioGRID) [PMID 29955894]; SERINC3 (IntAct/BioGRID) [PMID 30021884]; SERPINH1 (IntAct) [PMID 28877994]; SERTAD1 (BioGRID) [PMID 17141982]; SERTAD2 (BioGRID/HPRD) [PMID 11331592, 17141982]; SET (IntAct/BioGRID) [PMID 25818296, 28877994, 35271311]; SETD1A (IntAct/BioGRID) [PMID 28877994, 31076518]; SETDB1 (BioGRID/HPRD) [PMID 11959841, 18082607, 35831314, 36341546, 36637424]; SF1 (IntAct) [PMID 28877994]; SF3A1 (BioGRID/HPRD) [PMID 11013263, 32068487, 35831314]; SF3A3 (BioGRID) [PMID 35831314]; SF3B3 (BioGRID/HPRD) [PMID 11013263, 35831314]; SFN (BioGRID) [PMID 26344197]; SFPQ (IntAct) [PMID 28877994]; SFXN1 (BioGRID) [PMID 29955894]; SGF29 (IntAct) [PMID 28877994]; SGTA (IntAct) [PMID 28877994]; SH3GL1 (IntAct) [PMID 28877994]; SH3KBP1 (IntAct) [PMID 28877994]; SHKBP1 (IntAct) [PMID 28877994]; SHMT2 (BioGRID) [PMID 29955894]; SIK2 (IntAct/BioGRID) [PMID 25852190, 34558647]; SIN3A (BioGRID) [PMID 14761981, 29955894].
TRIM28 interacts with SIPA1L3 (IntAct) [PMID 28877994]; SIRT1 (IntAct/DIP/BioGRID) [PMID 18235501, 22542455, 25905708, 34163012, 35541916]; SIRT6 (BioGRID) [PMID 24169447, 34244565]; SKI (BioGRID) [PMID 14761981]; SKIC8 (BioGRID) [PMID 29955894]; SLBP (IntAct) [PMID 28877994]; SLC25A1 (BioGRID) [PMID 29955894]; SLC25A11 (BioGRID) [PMID 29955894]; SLC25A12 (BioGRID) [PMID 29955894]; SLC25A13 (BioGRID) [PMID 29955894]; SLC25A22 (BioGRID) [PMID 29955894]; SLC25A3 (BioGRID) [PMID 29955894]; SLC25A4 (BioGRID) [PMID 29955894]; SLC25A5 (BioGRID) [PMID 29955894]; SLC25A6 (BioGRID) [PMID 29955894]; SLK (BioGRID) [PMID 35831314]; SMAD2 (BioGRID) [PMID 29955894, 32402252]; SMARCA1 (BioGRID) [PMID 29955894]; SMARCA2 (BioGRID) [PMID 29955894]; SMARCA4 (BioGRID/HPRD) [PMID 11013263, 20508149, 29955894, 35831314]; SMARCA5 (BioGRID) [PMID 29955894, 32068487]; SMARCAD1 (BioGRID) [PMID 18675275, 20508149, 21549307, 29284678, 29955894, 31204252 and 3 more]; SMARCB1 (BioGRID/HPRD) [PMID 11013263, 29955894, 35831314]; SMARCC1 (BioGRID/HPRD) [PMID 11013263, 20508149, 29955894, 35831314]; SMARCC2 (BioGRID/HPRD) [PMID 11013263, 35831314].
TRIM28 interacts with SMARCD2 (BioGRID) [PMID 29955894]; SMARCE1 (BioGRID) [PMID 29955894, 32068487]; SMC2 (BioGRID) [PMID 29955894]; SMC3 (BioGRID) [PMID 29955894]; SMC4 (BioGRID) [PMID 29955894]; SMN1 (IntAct) [PMID 28877994]; SMN2 (IntAct) [PMID 28877994]; SMS (BioGRID) [PMID 29955894, 35831314]; SMTN (IntAct) [PMID 28877994]; SMU1 (BioGRID) [PMID 29955894]; SMURF1 (BioGRID) [PMID 23184937]; SMURF2 (BioGRID) [PMID 35406379]; SMYD5 (HPRD) [PMID 12682018]; SND1 (BioGRID) [PMID 29955894]; SNRNP200 (BioGRID) [PMID 29955894]; SNRNP70 (IntAct) [PMID 28877994]; SNRPB (BioGRID) [PMID 32068487]; SNRPD1 (BioGRID) [PMID 22939629]; SNW1 (IntAct) [PMID 20467437, 28877994]; SNX27 (BioGRID) [PMID 29955894]; SNX8 (BioGRID) [PMID 34231239]; SNX9 (IntAct) [PMID 28877994]; SOCS1 (IntAct/BioGRID) [PMID 31980649]; SOD1 (IntAct/BioGRID) [PMID 29128334]; SON (BioGRID) [PMID 29955894].
TRIM28 interacts with SORBS1 (IntAct) [PMID 28877994]; SORBS2 (IntAct) [PMID 28877994]; SORD (BioGRID) [PMID 29955894]; SPCS3 (BioGRID) [PMID 29955894]; SPDL1 (BioGRID) [PMID 30258100]; SPG7 (IntAct/BioGRID/HPRD) [PMID 16169070]; SPINT1 (IntAct) [PMID 28877994]; SPRTN (BioGRID) [PMID 23254330, 33567341]; SPTAN1 (IntAct/BioGRID) [PMID 28877994, 35831314]; SPTBN1 (IntAct) [PMID 28877994]; SPTLC1 (BioGRID) [PMID 29955894]; SQSTM1 (IntAct) [PMID 28877994]; SRC (IntAct/BioGRID) [PMID 28877994, 31980649]; SRCAP (BioGRID) [PMID 35831314]; SRP19 (BioGRID) [PMID 29955894]; SRP54 (BioGRID) [PMID 29955894]; SRRM2 (IntAct) [PMID 28877994]; SRRT (IntAct/BioGRID) [PMID 26344197, 28877994]; SRSF1 (BioGRID) [PMID 32068487]; SRSF10 (BioGRID) [PMID 34316707]; SRSF3 (BioGRID) [PMID 35831314]; SRSF4 (BioGRID) [PMID 32068487]; SRSF5 (BioGRID) [PMID 32068487]; SSBP3 (BioGRID) [PMID 29955894]; SSR1 (IntAct/BioGRID) [PMID 28877994, 29955894].
TRIM28 interacts with SSR3 (BioGRID) [PMID 29955894]; SSRP1 (BioGRID) [PMID 29955894]; SSU72 (BioGRID) [PMID 29955894]; STAG1 (BioGRID) [PMID 29955894]; STAT1 (BioGRID) [PMID 18037959, 18381204]; STAT3 (BioGRID) [PMID 18037959]; STAT4 (BioGRID) [PMID 18037959]; STAT6 (BioGRID) [PMID 18037959]; STAU1 (BioGRID) [PMID 23125841, 29955894, 30948266]; STAU2 (BioGRID) [PMID 29955894]; STIP1 (BioGRID) [PMID 33239621]; STK26 (BioGRID) [PMID 29955894]; STMN1 (BioGRID) [PMID 26344197]; STOML2 (IntAct/BioGRID) [PMID 28877994, 29955894]; STON2 (IntAct) [PMID 28877994]; STRAP (BioGRID) [PMID 35831314]; STRBP (BioGRID) [PMID 29955894]; STX18 (BioGRID) [PMID 29955894]; STXBP1 (BioGRID) [PMID 29955894]; STXBP2 (BioGRID) [PMID 29955894]; SUCLA2 (BioGRID) [PMID 29955894]; SUCLG1 (BioGRID) [PMID 29955894]; SUCLG2 (BioGRID) [PMID 29955894]; SUGP2 (BioGRID) [PMID 25882849, 29955894]; SUGT1 (BioGRID) [PMID 29955894].
TRIM28 interacts with SUMO1 (IntAct/DIP) [PMID 21642969]; SUMO2 (BioGRID) [PMID 19394292, 32786267]; SUPT16H (BioGRID) [PMID 29955894]; SUV39H1 (BioGRID) [PMID 24927542]; SUZ12 (BioGRID) [PMID 24457600, 27634302]; SWSAP1 (IntAct) [PMID 31665741]; TACO1 (BioGRID) [PMID 29955894]; TADA2A (BioGRID) [PMID 20508642]; TAF15 (BioGRID) [PMID 29884807]; TAF4 (BioGRID) [PMID 35831314]; TAF9 (BioGRID) [PMID 29955894]; TARDBP (BioGRID) [PMID 20020773, 25882849, 29955894]; TBC1D23 (BioGRID) [PMID 29955894, 35831314]; TBCB (BioGRID) [PMID 29955894]; TBL1XR1 (BioGRID) [PMID 29955894, 35831314]; TBPL1 (BioGRID) [PMID 29955894]; TBX5 (BioGRID) [PMID 35182466]; TCP1 (BioGRID) [PMID 29955894]; TERF2IP (BioGRID) [PMID 34079125]; TES (BioGRID) [PMID 28378594, 29955894]; TFDP1 (IntAct/BioGRID) [PMID 27705803]; TFE3 (IntAct/BioGRID) [PMID 17353931]; TGM2 (HPRD) [PMID 16212417]; TGOLN2 (BioGRID) [PMID 35696571]; THOC6 (BioGRID) [PMID 29955894].
TRIM28 interacts with THUMPD1 (BioGRID) [PMID 29955894]; THUMPD3 (BioGRID) [PMID 29955894]; TIAL1 (BioGRID) [PMID 29955894]; TIFAB (IntAct) [PMID 32101751]; TIMELESS (BioGRID) [PMID 29955894]; TIMM21 (BioGRID) [PMID 29955894]; TIMM44 (BioGRID) [PMID 29955894]; TIMM50 (BioGRID) [PMID 29955894, 35271311]; TIPARP (BioGRID) [PMID 35439318]; TK1 (BioGRID) [PMID 29955894]; TMCO1 (BioGRID) [PMID 29955894]; TMX1 (BioGRID) [PMID 29955894]; TNFRSF10D (IntAct/BioGRID) [PMID 17353931]; TNIK (BioGRID) [PMID 29955894]; TOE1 (BioGRID) [PMID 29955894]; TOMM20 (BioGRID) [PMID 29955894]; TOMM22 (BioGRID) [PMID 29955894]; TOMM34 (BioGRID) [PMID 29955894]; TOP1 (BioGRID) [PMID 29955894]; TOP2A (BioGRID) [PMID 29955894, 32068487]; TOP2B (BioGRID) [PMID 29955894]; TOP3A (BioGRID) [PMID 36129980]; TOP3B (BioGRID) [PMID 35748872]; TOPORS (BioGRID) [PMID 17803295]; TP53 (IntAct/BioGRID) [PMID 17056014, 20858735, 20864041, 32807901, 34795231].
TRIM28 interacts with TP53BP1 (IntAct/BioGRID) [PMID 25905708, 29656893, 29955894]; TP53RK (BioGRID) [PMID 29955894]; TP73 (BioGRID) [PMID 25893286]; TPP2 (BioGRID) [PMID 29955894]; TPT1 (BioGRID) [PMID 28846114]; TRA2A (BioGRID) [PMID 29955894]; TRAF6 (IntAct) [PMID 17353931]; TRAPPC11 (BioGRID) [PMID 29955894]; TRIM11 (BioGRID) [PMID 29581427]; TRIM17 (BioGRID) [PMID 30042493]; TRIM23 (BioGRID) [PMID 11331580]; TRIM24 (IntAct/DIP/BioGRID/HPRD) [PMID 12684500, 21531907, 29955894, 30479348, 34518220, 35271311]; TRIM25 (BioGRID) [PMID 29117863, 29955894]; TRIM26 (BioGRID) [PMID 35271311]; TRIM33 (IntAct/DIP/BioGRID) [PMID 21531907, 28068325, 29955894, 33961781, 35271311, 36261009]; TRIM6 (BioGRID) [PMID 11331580]; TRIM67 (BioGRID) [PMID 36215168]; TRIP10 (BioGRID) [PMID 29955894]; TRIP12 (BioGRID) [PMID 29955894]; TRMT1 (BioGRID) [PMID 29955894]; TRRAP (BioGRID) [PMID 29955894]; TSN (BioGRID) [PMID 35831314]; TSNAX (BioGRID) [PMID 35831314]; TTF2 (BioGRID) [PMID 29955894]; TTLL12 (BioGRID) [PMID 22939629].
TRIM28 interacts with TUBA1A (IntAct/BioGRID) [PMID 27291054, 29955894]; TUBA1B (BioGRID) [PMID 29955894]; TUBA4A (BioGRID) [PMID 29955894]; TUBB (BioGRID) [PMID 29955894]; TUBB2B (BioGRID) [PMID 29955894]; TUBB3 (IntAct/BioGRID) [PMID 27291054, 29955894]; TUBB4A (BioGRID) [PMID 29955894]; TUBB4B (BioGRID) [PMID 29955894]; TUBB6 (BioGRID) [PMID 29955894]; TUFM (BioGRID) [PMID 29955894]; TWIST1 (BioGRID) [PMID 27412325]; TXNIP (BioGRID) [PMID 27437069]; TYK2 (IntAct/BioGRID) [PMID 25852190]; U2AF1 (BioGRID) [PMID 29955894]; U2AF2 (BioGRID) [PMID 26641092, 29955894]; UBA1 (IntAct) [PMID 20864041]; UBA2 (BioGRID) [PMID 29955894]; UBA52 (BioGRID) [PMID 32068487]; UBB (BioGRID) [PMID 32068487]; UBC (IntAct/BioGRID) [PMID 16196087, 20864041, 31028095, 32068487]; UBE2C (BioGRID) [PMID 20864041]; UBE2D1 (BioGRID) [PMID 20864041]; UBE2D2 (BioGRID) [PMID 20864041, 29643511]; UBE2D3 (BioGRID) [PMID 20864041]; UBE2E1 (BioGRID) [PMID 20864041].
TRIM28 interacts with UBE2E2 (BioGRID) [PMID 20864041]; UBE2H (IntAct/BioGRID) [PMID 20864041]; UBE2I (BioGRID) [PMID 18082607, 18488044, 21940674, 24018422, 26055329, 31427381]; UBE2L3 (BioGRID) [PMID 20864041]; UBE2L6 (BioGRID) [PMID 35541916]; UBE2M (BioGRID) [PMID 28581483, 29955894]; UBE2N (BioGRID) [PMID 20864041]; UBE2O (BioGRID) [PMID 34921745, 36273042]; UBE2S (BioGRID) [PMID 33589597]; UBE2U (IntAct/BioGRID) [PMID 19690564]; UBE3A (BioGRID) [PMID 29955894]; UBE3D (BioGRID) [PMID 36094642]; UBE4B (BioGRID) [PMID 29955894]; UBP1 (BioGRID) [PMID 22939629]; UBR4 (BioGRID) [PMID 29955894]; UBR5 (BioGRID) [PMID 29955894, 32867711]; UFL1 (BioGRID) [PMID 32807901]; UHRF1 (BioGRID) [PMID 22055183]; UPF1 (BioGRID) [PMID 29955894]; UPF2 (BioGRID) [PMID 29955894]; UQCRC1 (BioGRID) [PMID 29955894]; UQCRC2 (BioGRID) [PMID 29955894]; URB2 (BioGRID) [PMID 29955894]; URI1 (BioGRID) [PMID 27780869]; USO1 (BioGRID) [PMID 29955894].
TRIM28 interacts with USP11 (BioGRID) [PMID 33567341, 36490346]; USP14 (BioGRID) [PMID 29581427]; USP27X (BioGRID) [PMID 35044632]; USP48 (BioGRID) [PMID 35831314]; UTP15 (BioGRID) [PMID 29955894]; UTP20 (BioGRID) [PMID 29955894]; UTP4 (BioGRID) [PMID 29955894]; UTP6 (BioGRID) [PMID 29955894]; VCAM1 (IntAct/BioGRID) [PMID 19738201, 22623428]; VCP (BioGRID) [PMID 35562734]; VCPIP1 (BioGRID) [PMID 29955894]; VHL (BioGRID) [PMID 12682018]; VIM (IntAct/BioGRID/HPRD) [PMID 16169070]; VIRMA (IntAct/BioGRID) [PMID 29507755, 29955894]; VPS16 (BioGRID) [PMID 29955894]; VPS26B (BioGRID) [PMID 29955894]; VPS33B (BioGRID) [PMID 29955894]; VRK1 (BioGRID) [PMID 29955894]; VTA1 (BioGRID) [PMID 29955894]; WARS1 (BioGRID) [PMID 29955894]; WASHC4 (BioGRID) [PMID 29955894]; WDHD1 (BioGRID) [PMID 29955894]; WDR1 (BioGRID) [PMID 29955894]; WDR18 (BioGRID) [PMID 29955894]; WDR26 (BioGRID) [PMID 32068487].
TRIM28 interacts with WDR33 (BioGRID) [PMID 29955894]; WDR46 (BioGRID) [PMID 29955894]; WDR5 (BioGRID) [PMID 32068487]; WDR82 (BioGRID) [PMID 29955894]; WEE1 (BioGRID) [PMID 35271311]; WRAP73 (IntAct) [PMID 17353931]; WRNIP1 (BioGRID) [PMID 22863883]; WTAP (IntAct/BioGRID) [PMID 29507755]; WWOX (BioGRID) [PMID 25331887]; WWP2 (BioGRID) [PMID 31048545]; XRCC5 (BioGRID) [PMID 35031618, 35831314]; XRCC6 (BioGRID) [PMID 30585729, 35031618]; XRN2 (BioGRID) [PMID 29955894]; YBX1 (BioGRID) [PMID 32068487]; YEATS2 (BioGRID) [PMID 36129980]; YES1 (BioGRID) [PMID 29955894]; YME1L1 (BioGRID) [PMID 29955894]; YPEL5 (BioGRID) [PMID 32068487]; YTHDC2 (BioGRID) [PMID 29955894]; YTHDF2 (BioGRID) [PMID 29955894]; YWHAQ (BioGRID) [PMID 15161933]; YWHAZ (IntAct) [PMID 15161933]; ZBTB1 (BioGRID) [PMID 24657165]; ZBTB33 (BioGRID) [PMID 36252888]; ZC3H18 (BioGRID) [PMID 29298432].
TRIM28 interacts with ZC3H7B (BioGRID) [PMID 29955894]; ZFP1 (IntAct/BioGRID) [PMID 28514442, 31753913, 33961781, 35271311]; ZFP30 (BioGRID) [PMID 35271311]; ZFP57 (BioGRID) [PMID 22055183]; ZFP90 (IntAct/BioGRID) [PMID 23543754, 33961781, 35271311]; ZFR (BioGRID) [PMID 29955894]; ZIM2 (IntAct/BioGRID) [PMID 28514442, 33961781]; ZKSCAN8 (BioGRID) [PMID 25421577]; ZMIZ1 (BioGRID) [PMID 26522984]; ZMYM4 (IntAct/BioGRID) [PMID 27705803]; ZMYND8 (BioGRID) [PMID 29955894]; ZNF10 (IntAct/BioGRID/HPRD) [PMID 8769649, 9016654, 10022127, 10653693, 10748030, 17512541 and 5 more]; ZNF100 (BioGRID) [PMID 33961781, 35271311]; ZNF112 (IntAct/BioGRID) [PMID 28514442, 33961781]; ZNF114 (IntAct/BioGRID) [PMID 26186194, 28514442, 33961781]; ZNF12 (BioGRID) [PMID 33961781]; ZNF124 (BioGRID) [PMID 33961781]; ZNF133 (BioGRID) [PMID 8769649]; ZNF136 (BioGRID) [PMID 33961781]; ZNF14 (BioGRID) [PMID 33961781, 35271311]; ZNF140 (BioGRID) [PMID 8769649]; ZNF169 (BioGRID) [PMID 33961781]; ZNF17 (BioGRID) [PMID 33961781]; ZNF184 (BioGRID) [PMID 33961781, 35271311]; ZNF19 (IntAct/BioGRID) [PMID 26186194, 28514442, 33961781].
TRIM28 interacts with ZNF195 (IntAct/BioGRID) [PMID 28514442, 29955894, 33961781, 35271311]; ZNF197 (BioGRID) [PMID 12682018]; ZNF2 (BioGRID) [PMID 8986806, 33961781]; ZNF211 (IntAct/BioGRID) [PMID 27705803]; ZNF223 (IntAct/BioGRID) [PMID 28514442, 33961781]; ZNF224 (BioGRID) [PMID 16150558, 33961781]; ZNF226 (BioGRID) [PMID 33961781]; ZNF227 (BioGRID) [PMID 33961781]; ZNF235 (BioGRID) [PMID 33961781, 35271311]; ZNF248 (BioGRID) [PMID 33961781]; ZNF250 (IntAct/BioGRID) [PMID 28514442, 33961781, 35271311]; ZNF254 (IntAct/BioGRID) [PMID 28514442, 33961781]; ZNF256 (BioGRID) [PMID 18060868]; ZNF26 (BioGRID) [PMID 33961781]; ZNF263 (BioGRID) [PMID 32051553]; ZNF264 (IntAct/BioGRID) [PMID 28514442, 33961781]; ZNF267 (IntAct/BioGRID) [PMID 28514442, 33961781, 35271311]; ZNF268 (IntAct/BioGRID) [PMID 28514442, 33961781, 35271311]; ZNF273 (IntAct/BioGRID) [PMID 28514442, 33961781]; ZNF274 (IntAct/BioGRID) [PMID 19850934, 21170338, 25421577, 28514442, 33961781]; ZNF28 (IntAct/BioGRID) [PMID 28514442, 33961781]; ZNF284 (BioGRID) [PMID 33961781, 35271311]; ZNF287 (BioGRID) [PMID 33961781]; ZNF30 (IntAct/BioGRID) [PMID 28514442, 33961781]; ZNF302 (BioGRID) [PMID 33961781, 35271311].
TRIM28 interacts with ZNF304 (BioGRID) [PMID 32956422]; ZNF316 (BioGRID) [PMID 31753913, 33961781, 35271311]; ZNF317 (BioGRID) [PMID 33961781]; ZNF320 (IntAct/BioGRID) [PMID 28514442, 33961781]; ZNF324 (BioGRID) [PMID 31753913, 33961781, 35271311]; ZNF324B (IntAct/BioGRID) [PMID 28514442, 33961781]; ZNF326 (BioGRID) [PMID 29955894]; ZNF331 (IntAct/BioGRID) [PMID 28514442, 33961781]; ZNF333 (BioGRID) [PMID 26186194, 33961781]; ZNF33A (IntAct/BioGRID) [PMID 28514442, 33961781]; ZNF33B (IntAct/BioGRID) [PMID 28514442, 33961781]; ZNF34 (BioGRID) [PMID 33961781, 35271311]; ZNF350 (IntAct/BioGRID) [PMID 15596820, 17079232, 22975076, 23991171, 33961781]; ZNF354A (IntAct/BioGRID/HPRD) [PMID 8986806, 28514442, 33961781, 35271311]; ZNF354B (BioGRID) [PMID 33961781]; ZNF354C (IntAct/BioGRID) [PMID 19850934, 28514442, 32869873, 33961781]; ZNF37A (BioGRID) [PMID 33961781]; ZNF382 (BioGRID/HPRD) [PMID 11154279, 33961781]; ZNF383 (BioGRID) [PMID 33961781]; ZNF416 (IntAct/BioGRID) [PMID 28514442, 33961781]; ZNF417 (BioGRID) [PMID 33961781, 35271311]; ZNF418 (BioGRID) [PMID 33961781]; ZNF420 (IntAct/BioGRID) [PMID 21988832]; ZNF430 (BioGRID) [PMID 33961781]; ZNF432 (IntAct/BioGRID) [PMID 28514442, 33961781].
TRIM28 interacts with ZNF44 (BioGRID) [PMID 33961781]; ZNF440 (BioGRID) [PMID 33961781]; ZNF443 (BioGRID) [PMID 33961781]; ZNF445 (IntAct/BioGRID) [PMID 28514442, 33961781]; ZNF45 (BioGRID) [PMID 33961781]; ZNF460 (IntAct/BioGRID) [PMID 28514442, 31753913, 33961781, 35271311]; ZNF462 (IntAct/BioGRID) [PMID 27705803]; ZNF468 (BioGRID) [PMID 33961781]; ZNF471 (BioGRID) [PMID 29610526]; ZNF480 (BioGRID) [PMID 33961781]; ZNF483 (BioGRID) [PMID 35271311]; ZNF484 (BioGRID) [PMID 33961781]; ZNF485 (BioGRID) [PMID 33961781]; ZNF490 (BioGRID) [PMID 33961781]; ZNF492 (BioGRID) [PMID 33961781]; ZNF496 (BioGRID) [PMID 20176155]; ZNF514 (IntAct/BioGRID) [PMID 24981860, 33961781]; ZNF517 (IntAct/BioGRID) [PMID 28514442, 33961781]; ZNF518A (IntAct/BioGRID) [PMID 27705803]; ZNF527 (BioGRID) [PMID 33961781]; ZNF543 (BioGRID) [PMID 33961781]; ZNF544 (BioGRID) [PMID 33961781]; ZNF550 (BioGRID) [PMID 33961781]; ZNF552 (BioGRID) [PMID 33961781, 35271311]; ZNF554 (BioGRID) [PMID 33961781].
TRIM28 interacts with ZNF555 (BioGRID) [PMID 35271311]; ZNF557 (BioGRID) [PMID 33961781]; ZNF558 (BioGRID) [PMID 33961781]; ZNF561 (BioGRID) [PMID 33961781, 35271311]; ZNF562 (BioGRID) [PMID 33961781]; ZNF564 (BioGRID) [PMID 33961781]; ZNF566 (BioGRID) [PMID 33961781, 35271311]; ZNF567 (BioGRID) [PMID 35271311]; ZNF57 (BioGRID) [PMID 33961781]; ZNF573 (IntAct/BioGRID) [PMID 28514442, 33961781]; ZNF584 (BioGRID) [PMID 33961781]; ZNF585B (IntAct/BioGRID) [PMID 28514442, 33961781]; ZNF587B (BioGRID) [PMID 33961781]; ZNF589 (BioGRID) [PMID 31753913, 35271311, 35969079]; ZNF595 (IntAct/BioGRID) [PMID 28514442, 33961781]; ZNF598 (BioGRID) [PMID 28685749]; ZNF600 (BioGRID) [PMID 33961781]; ZNF607 (BioGRID) [PMID 35271311]; ZNF611 (BioGRID) [PMID 33961781, 35271311]; ZNF616 (IntAct/BioGRID) [PMID 28514442, 33961781]; ZNF620 (IntAct/BioGRID) [PMID 28514442, 33961781, 35271311]; ZNF621 (IntAct/BioGRID) [PMID 26186194, 28514442, 33961781]; ZNF622 (BioGRID) [PMID 29955894]; ZNF624 (IntAct/BioGRID) [PMID 28514442, 33961781, 35271311]; ZNF627 (BioGRID) [PMID 33961781, 35271311].
TRIM28 interacts with ZNF644 (BioGRID) [PMID 35271311]; ZNF649 (BioGRID) [PMID 33961781, 35271311]; ZNF655 (BioGRID) [PMID 33961781]; ZNF658 (IntAct/BioGRID) [PMID 28514442, 33961781, 35271311]; ZNF669 (IntAct/BioGRID) [PMID 28514442, 33961781]; ZNF670 (BioGRID) [PMID 33961781, 35271311]; ZNF674 (BioGRID) [PMID 33961781]; ZNF675 (BioGRID) [PMID 33961781]; ZNF682 (BioGRID) [PMID 33961781]; ZNF684 (BioGRID) [PMID 33961781, 35271311]; ZNF688 (BioGRID) [PMID 35271311]; ZNF689 (BioGRID/HPRD) [PMID 16568080, 33961781, 35271311]; ZNF695 (IntAct/BioGRID) [PMID 28514442, 33961781]; ZNF699 (BioGRID) [PMID 33961781]; ZNF7 (BioGRID) [PMID 33961781]; ZNF701 (IntAct/BioGRID) [PMID 28514442, 33961781]; ZNF707 (IntAct/BioGRID) [PMID 26186194, 28514442, 33961781]; ZNF708 (IntAct/BioGRID) [PMID 28514442, 33961781]; ZNF713 (BioGRID) [PMID 33961781]; ZNF718 (BioGRID) [PMID 33961781]; ZNF721 (IntAct/BioGRID) [PMID 28514442, 33961781]; ZNF724 (BioGRID) [PMID 35271311]; ZNF726 (BioGRID) [PMID 33961781]; ZNF732 (IntAct/BioGRID) [PMID 28514442, 33961781]; ZNF738 (IntAct/BioGRID) [PMID 28514442, 33961781, 35271311].
TRIM28 interacts with ZNF74 (BioGRID/HPRD) [PMID 12684500, 17298944, 35271311]; ZNF746 (BioGRID) [PMID 25315684, 31856708]; ZNF747 (IntAct/BioGRID) [PMID 28514442, 33961781, 35271311]; ZNF761 (BioGRID) [PMID 33961781, 35271311]; ZNF764 (IntAct/BioGRID) [PMID 28514442, 33961781]; ZNF765 (BioGRID) [PMID 33961781]; ZNF766 (IntAct/BioGRID) [PMID 28514442, 33961781]; ZNF77 (IntAct/BioGRID) [PMID 28514442, 33961781]; ZNF773 (BioGRID) [PMID 33961781]; ZNF776 (BioGRID) [PMID 33961781]; ZNF780A (BioGRID) [PMID 33961781]; ZNF785 (IntAct/BioGRID) [PMID 28514442, 33961781, 35271311]; ZNF791 (BioGRID) [PMID 33961781]; ZNF799 (BioGRID) [PMID 33961781]; ZNF8 (BioGRID) [PMID 31753913, 33961781, 35271311]; ZNF805 (BioGRID) [PMID 33961781]; ZNF808 (BioGRID) [PMID 33961781]; ZNF81 (BioGRID) [PMID 33961781]; ZNF813 (BioGRID) [PMID 33961781]; ZNF816 (BioGRID) [PMID 33961781]; ZNF823 (BioGRID) [PMID 33961781]; ZNF829 (IntAct/BioGRID) [PMID 26186194, 28514442, 31753913, 33961781, 35271311]; ZNF84 (IntAct/BioGRID) [PMID 28514442, 33961781]; ZNF845 (IntAct/BioGRID) [PMID 28514442, 33961781, 35271311]; ZNF85 (IntAct/BioGRID) [PMID 28514442, 33961781].
TRIM28 interacts with ZNF888 (BioGRID) [PMID 33961781]; ZNF91 (BioGRID) [PMID 33961781]; ZNF92 (BioGRID) [PMID 33961781, 35271311]; ZNF93 (BioGRID) [PMID 31289231, 36341546]; ZRANB1 (BioGRID) [PMID 35944360]; ZUP1 (BioGRID) [PMID 29563501]; ZWINT (IntAct/BioGRID) [PMID 20360068].
TRIM28 is in a complex with ACTB (CORUM) [PMID 17620012]; BANF2 (CORUM) [PMID 17620012]; CHD4 (CORUM) [PMID 17620012]; DNMT1 (CORUM) [PMID 24623306]; DPY30 (CORUM) [PMID 17620012]; EMD (CORUM) [PMID 17620012]; FOXP3 (CORUM) [PMID 23543754]; H3C1 (CORUM) [PMID 17620012]; H3C10 (CORUM) [PMID 17620012]; H3C11 (CORUM) [PMID 17620012]; H3C12 (CORUM) [PMID 17620012]; H3C2 (CORUM) [PMID 17620012]; H3C3 (CORUM) [PMID 17620012]; H3C4 (CORUM) [PMID 17620012]; H3C6 (CORUM) [PMID 17620012]; H3C7 (CORUM) [PMID 17620012]; H3C8 (CORUM) [PMID 17620012]; HDAC1 (CORUM) [PMID 17620012]; HDAC10 (CORUM) [PMID 20032463]; HDAC3 (CORUM) [PMID 11013263, 17620012]; LMNB1 (CORUM) [PMID 17620012]; MED4 (CORUM) [PMID 17620012]; NCOR1 (CORUM) [PMID 11013263]; NMI (CORUM) [PMID 17620012]; PAX3 (CORUM) [PMID 20032463].
TRIM28 is in a complex with RBL1 (CORUM) [PMID 17620012]; RBL2 (CORUM) [PMID 17620012]; RCOR1 (CORUM) [PMID 17620012]; SAP18 (CORUM) [PMID 17620012]; SETDB1 (CORUM) [PMID 24623306]; SF3A1 (CORUM) [PMID 11013263]; SF3B3 (CORUM) [PMID 11013263]; SMARCA4 (CORUM) [PMID 11013263]; SMARCB1 (CORUM) [PMID 11013263, 17620012]; SMARCC1 (CORUM) [PMID 11013263, 17620012]; SMARCC2 (CORUM) [PMID 11013263, 17620012]; SPTAN1 (CORUM) [PMID 17620012]; SRCAP (CORUM) [PMID 11013263]; TBL1XR1 (CORUM) [PMID 17620012]; TBL1Y (CORUM) [PMID 17620012]; ZFP90 (CORUM) [PMID 23543754]; ZNF304 (CORUM) [PMID 24623306].